Organism: Saccharomyces cerevisiae S288C
Source: Alliance of Genome Resources disease annotations
Evidence codes: IEA electronic annotation

Associated genes (1):
- ERG26 (sterol-4-alpha-carboxylate 3-dehydrogenase (decarboxylating)): implicated via orthology, IEA based on NSDHL (Hsa)

Disease: CK syndrome
A lipid metabolism disorder characterized by increased methylsterol levels in cells and cerebrospinal fluid, mild to severe cognitive impairment, seizures, microcephaly, cerebral cortical malformations, dysmorphic facial features, and thin body habitus that has material basis in hemizygous mutation in the NSDHL gene on chromosome Xq28.
Identifier: DOID:0111898
Synonyms: X-linked intellectual disability-microcephaly-cortical malformation-thin habitus syndrome; X-linked mental retardation with thin body habitus and cortical malformation
Parent terms: is a X-linked recessive disease; is a complex cortical dysplasia with other brain malformations; is a microcephaly; is a syndrome; is a lipid metabolism disorder; is a Thinness; is a X-Linked Intellectual Developmental Disorders
